abducens motor nucleus
Danio rerio, Alliance of Genome Resources curated wild-type expression

Hindbrain motor nucleus which is the origin of motor axons of cranial nerve VI. From Neuroanatomy of the Zebrafish Brain.

Identifier: ZFA:0000713
Synonyms: abducens motor nuclei; abducens nucleus; motor nucleus VI; nVI
Parent terms: is a hindbrain nucleus; part of medulla oblongata
Child terms with annotated genes: caudal motor nucleus (2); rostral motor nucleus (1)
Aspect: zebrafish anatomy

Genes expressed here (1):
- alcama (activated leukocyte cell adhesion molecule a): (Hatching:Long-pec, immunohistochemistry) PMID:18060804

Further genes annotated to more specific terms (3):
mir219.1 pcdh17 pcdh19
